# Pancreatic cancer

Organism: Homo sapiens
Source: Enrichr library Rare Diseases AutoRIF Gene Lists
Set type: genes associated with a disease
Resource: https://amp.pharm.mssm.edu/geneshot/

Genes (100):
CASP8, GPI, GAN, TNF, BCL2, JAK2, BRCA2, CD274, MUC5AC, HGD, CASP3, SOX9, CDKN2A, PALB2, KIT, MDM2, CCK, EZH2, TP53, STAT3, DAXX, BAX, VEGFA, SP1, CD4,
KRAS, SRC, EGFR, CRP, HGF, REN, IL6, ARID1A, CCNB1, SPINK1, PDX1, VHL, ATRX, AIP, YAP1, FOXP3, PDCD1, ZEB1, FAS, ARC, RHO, CDKN1A, AFP, BRAF, TGFB1,
MTOR, BRCA1, KY, ANG, HP, MARCO, CDK4, GEM, TF, SOX2, MMP2, MEN1, CD24, MUC1, NANOG, NPS, PIK3CA, PTF1A, CXCR4, RAC1, SMAD4, HIF1A, TLE5, CD44, CDH1,
MIA, PTS, MMP9, ADM, MKI67, CGA, CEACAM5, INS, EGF, PTGS2, CCND1, MYC, SHH, CTNNB1, BCR, APC, NODAL, VIP, SPN, POLE, PTEN, EPCAM, GNAS, ATM, BAD
